mitochondrial genome maintenance: abnormal (hydrogen peroxide)
Saccharomyces cerevisiae S288C, Saccharomyces Genome Database phenotype annotations

Parent terms: is a mitochondrial genome maintenance: abnormal

Genes whose perturbation gives this phenotype (2):
- NTG1 (bifunctional N-glycosylase/AP lyase NTG1): null, classical genetics, copy number of the mitochondrial genome fails to increase in response to oxidative stress PMID:19074198
- MHR1 (mitochondrial 54S ribosomal protein mL67 MHR1): null, classical genetics, copy number of the mitochondrial genome fails to increase in response to oxidative stress PMID:19074198
